Set: Defective ST3GAL3 causes MCT12 and EIEE15
Species: Homo sapiens
Database: Harmonizome dataset Reactome Pathways 2024
Link: https://reactome.org/PathwayBrowser/#/R-HSA-3656243
Set type: pathway
Association: protein-pathway associations from curated pathways
Measurement: association by literature curation

Genes (8):
- OGN (osteoglycin)
- KERA (keratocan)
- ACAN (aggrecan)
- PRELP (proline and arginine rich end leucine rich repeat protein)
- ST3GAL3 (ST3 beta-galactoside alpha-2,3-sialyltransferase 3)
- LUM (lumican)
- OMD (osteomodulin)
- FMOD (fibromodulin)
